intermediate stratum of THyB-I
Mus musculus (genes given as human orthologs), Harmonizome dataset Allen Brain Atlas Adult Mouse Brain Tissue Gene Expression Profiles

Set type: tissue
Association: gene-tissue associations by differential expression of gene across tissues
Measurement: gene expression by in situ hybridization

High expression (1162):
RPL19, IAH1, AGRP, CHD2, TCEA2, MACROH2A1, RPS19, CITED1, SST, GPR35, EPB41L2, SLC6A6, TIMP2, SLIT2, ASB4, PLAGL1, SDC4, DERL2, C11orf91, RNF128, EFNA5, AIMP2, FZD5, TP53RK, PCSK1N,
C2orf68, MAEL, VIL1, RPL37A, PLAC8L1, NIPAL2, AGER, ZNF410, DONSON, ODAD1, ISL1, TLE2, CIAO1, DOCK7, NPDC1, PRPSAP2, FZD8, PLXNC1, AFF4, PDILT, DNAH1, SENP6, LRPAP1, RABL2A, SSBP4,
ARHGAP36, NPY, CCDC15, GTF2I, TRIR, SURF4, NAA80, SCNN1A, CD200, HOOK3, CUL7, RPS11, MCFD2, LEPR, LARS2, SLC5A3, SERPINA3, RBL1, SFXN1, DLX1, HSPB7, DIO2, MMAA, RPS23, MAGEL2,
F8, GPX3, MORF4L2, RPL30, SOX11, TAF9B, ACER3, SCRG1, SSR1, PRRC2C, C14orf180, CSTA, FAM32A, RIPK3, CDKN2C, TMEM176B, PDIA3, RPS16, MLC1, GPR85, MEOX2, ZMYM3, SIX3, MTM1, RPS12,
CFD, TEX9, PLK4, VSIR, BAZ2B, PARP8, STX3, ANAPC4, MAFK, ZDBF2, AARSD1, LZTFL1, COL6A2, ZNF250, GSTZ1, ETS2, BSX, TTC4, PARP12, SGCZ, CDH2, STAT3, MRGPRX2, RPL8, RFX7,
LRTM1, RPN1, COL4A3, RPS2, SGPP1, CFAP418, ZNF551, CBX5, PNN, SHISA2, TOP3A, POLQ, CFAP58, HDGF, ZNF580, PSMB4, PCDHGC4, CCDC138, GDPD2, ADGRL2, RP1L1, NOP56, MTERF3, PCDHGA12, RPS10,
MBD6, RCAN1, GPR174, AMFR, SMAD5, ATF7, TSPAN3, MAJIN, ATAT1, LRRC45, RER1, POMC, SGSM1, NIT2, SLC35E4, EP300, FOXJ3, TNRC6A, TP53BP1, PHTF2, STX16, PAPOLA, RPS25, SYT5, ANKRD10,
SPATS1, TXNDC11, RAD51B, DNAJC17, EYA1, SRSF2, TM9SF4, N4BP2L2, ACADVL, CD63, EPPIN, MORN1, BLK, GABRQ, LSM14A, TUB, OSGEP, ATG16L2, CYP1A1, CANX, CD1D, KLHL10, TMEM175, MYCBPAP, NPY1R,
MTRF1L, GNAS, TRIM56, RNF138, OTP, CERS5, GHRHR, HES7, SLC26A8, DPM3, SOD1, P3H1, ESYT3, EPHB4, HOXD10, RAX, FRZB, DDX55, DCBLD1, NYNRIN, KERA, RPS26, GPR156, POPDC1, ANKS6,
RPL12, RANGAP1, PSMG2, CDC25C, MSRB2, SEZ6L, SLC35A1, EXOSC10, ERP29, DRC1, TXNDC5, NUP210, RFX1, TAPBPL, GZMK, CFAP410, ADCK5, TUT1, OPN4, BUB3, EPYC, PLCD1, KRT17, ACP2, ITGAM,
IL17RE, MKLN1, PLA2G6, RPS6KA6, USF1, WASHC1, EGF, SSR2, FCER1G, LANCL1, SOX12, KIAA1328, GNB2, CLCC1, INTS8, OAF, TIMCC, PFDN5, TSR3, AR, TMEM160, IFT81, BRWD1, GALNS, RPL5,
MIOX, MANSC1, SMARCA1, PP2D1, ZHX2, NYAP1, RNPS1, SMC1B, SDC2, SWI5, XBP1, POLD2, WNT8A, CYP4F22, EIF4A3, TOR1A, PCSK1, NFKB1, TNXB, FSCN2, GPR171, CRTC3, BCL3, CARTPT, ARMC8,
GTSE1, CALR3, CHORDC1, CFAP68, RNASE9, ZPBP, DNAAF2, SFT2D2, RHOF, CST7, HES1, HDC, ADAMTS1, SYNPO2L, E2F3, SLC17A9, ALPK1, UFSP1, ZFYVE19, CCDC8, CRYZ, IDO1, MRGPRE, ATP2C2, TUBG2,
PLAC1, FBXO8, SYTL4, MPZL2, KISS1, NT5DC2, TMED3, DCLRE1B, GPRASP3, SBNO1, SMG9, WASHC4, PELO, SESN3, IL17RC, TMEM67, P2RY6, RPL35, PCNX4, GPC4, BIRC5, TERF1, OSTC, PTPRO, DNM2,
ZMYM4, DNAJC11, RNF139, APOBEC3B, IFT52, CA8, SPEM2, MMP15, ZNF8, PMPCA, UTF1, FGFR3, SENP7, SYCE1, ADISSP, SLC25A32, KCNE3, S100PBP, BMP15, RNPC3, CAPNS1, POFUT2, SCG2, ACSS1, RPGR,
BTNL2, ACCS, PRSS50, ENKUR, CDCA2, CAAP1, STARD3NL, SETD5, LYPD3, HSP90B1, NOTO, RBM14, C19orf53, MYOZ1, ESR1, RESP18, TTC8, FBXL5, OMP, ABHD16A, VMA22, CD4, ZNF205, BARHL2, EMC3,
ATP6V1C1, CYP26A1, RAB24, TMC8, SLC15A2, OBI1, CORO1C, FGF3, AMIGO2, TAS2R40, DCAF10, STAT5B, ATF3, SRP14, RNF170, RNH1, SLC68A1, TMEM209, MTHFD2L, CHST7, SSH3, EPCAM, EPM2AIP1, IKBKB, MSTO1,
NXPH3, FBXW5, NLRP5, USE1, LIN28B, PPOX, IGFBPL1, MOSMO, SIGLECL1, FKBP6, CPA5, FRAT1, PRNP, REG3G, UBASH3A, ALPK3, THAP1, SLAMF1, LY6D, CCDC77, EARS2, OR4N5, FLT1, SFPQ, MED27,
LAD1, KDM4B, GATC, PNMA3, NXN, GPS1, TRIM28, YJU2, NR5A1, RPL4, RPL21, SPTSSA, CD86, MKRN1, IL4, ZFAND6, BIRC6, FBP1, ACP1, GARNL3, LRRC40, LOC102723899, RIC1, IL1RAPL1, ITIH3,
CD9, LRP5, NTRK2, GSX1, PNLIP, FGF23, HADH, CRYGD, WBP1, TOR1B, ADAM29, TIGD3, SLC2A4, DYRK1A, CMPK1, LGALS12, SAP18, KCNE4, LTC4S, THOC3, NUDCD2, HM13, SPINT2, CCDC6, NIPAL4,
NUP155, VWA3A, WDR77, P3H4, IL20RB, TMPRSS11D, SLC5A11, RNF135, GPX6, SDF4, LRCH1, RALGAPB, DRAM1, USP16, GC, USP21, POU2AF1, MESD, TAGLN2, PGR, CDK20, GCA, CENPO, AGBL5, FAM178B,
MAP6D1, RPS21, SEC61B, TMEM176A, IL13RA1, N4BP2, CRLF2, SLX9, ENTREP1, STARD7, DAPL1, UNC5D, RPL23, MYL6B, RALGPS2, METAP1D, CRABP1, CNN1, ADIPOQ, PDIK1L, EPB41L4B, SCNN1G, GRB10, KCNV2, TTC24,
FOXB1, ARL6, GLOD5, FGG, TMEM97, ATOH1, CTNS, AGPAT5, AATF, RBM4, TSN, GNAZ, MCRIP2, S100A6, TMEM9B, GPR101, SECTM1, NSMCE1, ITLN1, RPN2, CLEC12A, DDX5, HERC1, RYR3, NPY2R,
MAIP1, CLBA1, CD96, SETDB2, MAP3K19, SPEF2, PPM1M, TMEM107, PRMT6, GJB2, MC3R, SRCAP, ARR3, RHPN2, BAG2, SCAMP4, RBM11, DMWD, CCN4, DNAJC16, CD180, MTF1, FLNA, GCK, HACD4,
TMC6, MKNK1, MIER2, USP22, PLXNB2, CCNB1, RBM39, MTMR10, SMIM14, RACK1, INTS3, HEATR1, IPO9, PDGFC, ILK, SLC22A13, TMEM185B, SPATA4, SPIDR, CLPSL2, IL17B, MTARC1, ZFP82, PMVK, PDLIM7,
MAN1B1, SLC5A9, NUBP2, SFSWAP, PIK3C2G, ADGRV1, SEC61G, NIPSNAP3A, KEAP1, HYAL4, TFCP2, RFC4, MTMR6, SAV1, ARPC1B, PCTP, FAM149B1, GPC3, ZNF43, TTLL9, FRG1, LDB1, CDHR2, ATIC, CIAO3,
GGCX, RECQL5, EIF3M, ATG10, MATK, XIRP1, LRRD1, GJB5, ABHD14B, CD8B, TRMT2A, CNPY4, EXOSC2, HSD17B10, AADAC, OPN1LW, GET1, KCTD14, TAC3, ME2, BNC1, ARL10, ZNRD2, TMEM53, POLR1D,
VASH1, REXO2, UCK2, C4orf51, AQP9, FXYD1, ARMC10, MAPKAPK5, FEZF1, ART5, DCAF12, CPA1, PARP9, ISYNA1, IP6K2, C1QB, PIK3R4, TNFRSF19, CACUL1, TOP3B, RCC1, RMDN2, PDGFD, OPRL1, RPL14,
CST11, LOX, HEMGN, NKAIN4, RPS28, ASB6, CNN2, GUCY2C, IL6R, CCDC127, TTLL6, NOP58, COQ8B, ADCY6, DNA2, CXCL17, CELSR3, GOLPH3L, RAB23, XRCC2, WDR6, EPCIP, TMEM171, EID2B, RSU1,
MTX2, KIF17, IGSF1, TIPIN, ILF3, DUOXA1, ALKBH3, PXYLP1, HMGN1, ADCYAP1, RPL18A, TOMM6, SNU13, GLO1, FSCN3, SELL, MAN2C1, SYNGR3, ZNF426, GRIN2D, VKORC1, PTS, AQP3, GDPGP1, F3,
TRAPPC6B, SSR3, UCP2, PSMG3, CD5L, TEX28, ACADS, MARCO, RAB27A, PLSCR1, SGSM2, HUWE1, C19orf47, ZCCHC12, ABCC9, DDX39B, WDR27, LCA5L, DPH6, BTG3, DNASE2, PCBD1, FAM53A, DEGS2, MOB3A,
RGS9BP, ENKD1, NUP58, IFT27, KCNA5, LMF1, ZBP1, MARVELD3, LIN54, SMC5, BCL2L10, DNAJC24, DNAJB12, SLC3A1, G6PC1, WIF1, KRT84, APPBP2, NCOA4, ALDH2, ADAT2, CETN3, TNRC6B, CRYBB1, MTX1,
TEX11, ABCA13, MYOM3, ETV4, AFM, SNX9, COQ4, WDR81, SPINK5, RBM12B, BRD8, SLC33A1, TMLHE, COL5A2, KIDINS220, NAGA, FADS1, DCDC1, SPRY1, TCTA, METTL18, PJA1, GUCD1, KDM5A, ISLR,
TGFBR1, NAA20, POU5F2, GDF15, P4HA2, GET4, TBC1D10C, AXL, NKTR, PRR5, ENO4, LMTK3, CHD4, ADI1, ZNF567, ALDH9A1, SDS, LRRC43, CMBL, GRHL1, MOGAT1, MGAT1, PECR, TRAFD1, GLYR1,
ANAPC5, KLHL36, SEMA4G, C3orf52, CAMK1G, DKK1, TJAP1, FNDC7, PCDHB14, ULK3, SH3PXD2B, SCARB2, ERMAP, RERE, GRN, KIF18A, LSM12, KIAA0753, STMN4, TRIM27, TSLIG2, RPL15, HNRNPF, HTR3B, MATN4,
CGA, EVL, PRG2, DCAF7, ZCWPW1, TMEM168, ARHGDIA, TRA2B, B3GALNT1, FASTKD4, ZNF22, RNF121, PRMT2, MMS19, SLC49A4, PELI1, NUF2, FUBP3, SRD5A1, HSPA2, UGT2B28, GATA2, GAS2L1, ERLIN2, CANT1,
PPP4C, MKI67, CD81, PSMD4, MCM3AP, FUNDC1, MRPL24, PES1, ASCC2, SBNO2, SPTLC3, RNF40, PTAFR, COL25A1, LMAN2L, TARS1, RPS7, RSPH3, C14orf119, TOM1, ITK, GALM, ARF6, MYCBP2, NDN,
NUP43, MPPED2, MRPS23, KDM2A, FCGR2B, ITGB5, PCDH17, PPM1G, TIFAB, SET, ZEB1, CHFR, UBXN2A, SF3A1, FABP3, MTIF2, PKP3, MYL12B, PARP10, GLRA3, UBE2A, MCTP1, EPB41L5, CTSV, CPSF3,
CCT4, CSPG5, CELF4, PPP1R16A, GDF9, SLC7A1, MTMR9, RAD51AP1, IL5, LINGO4, ERG, RPS6KL1, SMTN, TSPAN6, YTHDF2, CMTM8, MPO, PAPSS1, ASF1B, MAP3K8, WDR73, SGCE, HSD17B6, PEG10, CDC73,
CHRNA2, NUP205, CIZ1, RNF38, PRPH2, RPS3, MTSS2, GBP7, SLC5A12, TOX4, MAP3K20, EBF2, GRXCR2, TRAPPC5, DYNC2H1, EFHD1, RTCB, SNAP47, MOV10, PACRGL, SMCO1, FIBP, C1orf54, ARMCX3, NLE1,
ZNF764, NMU, FGD6, PCDHGC3, UHRF1, GNG4, DUSP26, ZFP64, DLX3, ECE2, CRIP3, DCAF13, SOX14, FAM114A2, BARX2, TNFAIP6, ZFAND2B, GRTP1, MAPKBP1, EDEM1, PEX11G, FAH, TLR2, NUDT16, PDE6H,
MYG1, SIX1, UPK1B, ZHX3, MARCHF8, LIN7C, CRYBG2, DNTT, CPA4, STRA8, CDC14A, KLHL5, BCL2A1, C16orf54, H2BC10, FAM217A, IST1, CMSS1, LIAS, AS3MT, LURAP1, KCNK13, PAM, HNF1B, F10,
IGF2R, TWF1, PARP4, GRAP2, PKN2, PEX12, RNASE1, IFIT1B, PPCDC, RHEBL1, CCDC106, ZBTB20, ZNF565, CFAP44, ACOT12, RIOK1, TNPO1, PPEF2, BAIAP3, CLCA1, GSTA3, GCC1, DYRK1B, RNASE10, N4BP1,
RALBP1, EEF1B2, NMRK1, TEX22, CALB1, TXNRD2, BEX1, USP53, STAT1, MRPL43, GSTM4, ANKRD6, ADAT1, FCRLA, DND1, TMEM9, RRH, SIGIRR, EML6, ANKS4B, SLA2, PLEKHF2, WDR55, RBBP6, CLN3,
FMO1, ART4, SSR4, APEH, G3BP1, SCN7A, OAZ1, MRGPRD, KDM4C, RAD54B, NENF, TMX1, APOC2, ITM2C, PTBP1, C10orf62, MORN3, ARHGAP24, SH3KBP1, SNCAIP, AADAT, PRG3, TSPAN12, CIRBP, JAG2,
RNASE13, MYBPC2, TMEM248, RAB11FIP3, PSME1, ACOXL, RFC5, CROCC, CYBB, MS4A7, CFLAR, PXN, KTI12, ACTRT2, FCGR2A, ELOF1, UBL4B, TMEM106C, AQP5, MARVELD1, GDPD3, DBN1, AGPAT2, TMEM208, RNF144B,
LRRC18, PWWP3B, FGF14, DYNLRB1, SLC33A2, OR52L1, CHRDL1, LONRF3, RGS9, TRAF5, SLC1A4, MSN

Low expression (444):
TREML2, MICALL1, KLF13, IL13, IFT70B, ITGBL1, TTLL11, OXR1, FABP2, HCFC1R1, SGK2, TMEM151A, STAT2, TRIM37, SLC25A53, SPAG4, GXYLT2, DDIT4, TAX1BP3, KLRG1, FAM131B, PEDS1, ST3GAL6, GNAL, PGP,
CHCT1, CLDN18, NSL1, PRSS35, CCDC87, RASGRP4, NRIP3, HAAO, HOXB5, TBC1D30, HS6ST1, ITSN2, ANAPC11, SPA17, CLGN, MPHOSPH9, UPK1A, NEK6, TMTC2, KLRD1, ZNF707, PSMB3, DUSP23, TMEM26, CNNM2,
ARL14EP, TRIM65, TTC9, NDUFAF4, IL40, ITGA6, UGGT1, ADGRF3, MYO6, WDR38, NCAPD2, PPHLN1, STAR, CARF, KLHL38, IGFBP2, MMP23B, MINDY3, CCL13, ACTA2, STK38L, SLC25A40, TAS1R3, GUCY1A2, ANGPTL6,
CIT, FANCA, TATDN1, STARD3, LTB, ZSWIM2, UBE2G1, PPIB, CYTH3, ZWILCH, ATP2B2, CELSR2, STK10, ASAP2, LRIG2, MCU, ATG4C, PROS1, YRDC, GCDH, GADD45GIP1, TBL1XR1, RALGAPA1, TLR5, SPATA6,
HPGDS, CITED2, LPCAT4, CFAP57, MESP2, RIMKLA, ANKH, AFAP1, EZH2, USP31, RBM3, FRS2, SCRN3, RASGEF1B, KCTD6, PAX5, PRRT3, GOLGA1, HMX2, RNF220, RNF146, C15orf61, FBXW7, IER5L, SCN1B,
PIGQ, MRS2, RASSF3, SLC6A17, FBXO27, FBXO34, INSYN1, ZFP90, OVOS2P, TNF, ZNF688, PEX10, RASA3, PKIB, POLR1E, CERK, PLCH1, PDS5A, PURB, PLAG1, G0S2, GPATCH1, HEXIM1, RAPGEF1, LOC100129520,
ITGA9, LPIN3, GPR160, KCNC3, UBASH3B, QTMAN, NUDT19, DGKE, LHPP, STAM, RASSF5, MECR, GSTK1, TMEM230, GARRE1, SIAE, BFSP2, C14orf93, CEP85, PCOLCE, KIF27, CRYBB3, INPP5J, CCDC85B, ERRFI1,
MARCHF5, EHD1, KMT2B, TIGAR, TRIOBP, EID2, STAP1, KCNJ12, SPARCL1, MAP7, KDM7A, KRT32, ABCF1, PSMD5, RNF122, POLR3G, ZMAT4, MGST3, ACYP2, GDAP2, THEM6, NOCT, ABCF2, TBC1D5, ADPRHL1,
RTN4R, KCNK6, SCN8A, SNX24, SHROOM2, TBC1D15, FMR1, RPS19BP1, POLDIP2, KRT222, PRKCB, CIPC, TULP1, AIFM1, KCNA1, RNFT2, SKP2, CENPI, C5AR2, CDK11A, NHEJ1, ATP5MJ, AKT3, INSR, TECPR2,
WDR7, ABLIM1, VWC2L, SUPV3L1, ZNF212, KAT6A, NKIRAS1, JPH1, RDM1, KLHDC1, HAGH, COL14A1, BDP1, XYLB, KDM5C, HOXC5, ADCK2, SCN1A, GSPT1, UQCRHL, THEM4, MPV17L, GALNT6, OTOA, RHOT1,
YKT6, CBLB, LMNB1, NOD2, OPA1, BRAF, VIRMA, TSHZ1, EFHD2, TMEM98, NACC2, LETM1, NEK9, UGCG, ZBTB42, PCYT1B, LIN52, HEY2, GID4, ELAVL3, MAPKAPK2, NFKBID, KMT5A, UGT1A6, ANKRD33B,
CLTC, CDHR1, HAUS5, PDCD10, HSD17B7, GRID2IP, TMED5, TLCD3A, TRMT2B, MRPL3, PGBD5, USH2A, NPLOC4, IPO11, PCNX2, RETREG3, NAIF1, TMEM151B, CKM, DLGAP3, CD22, ACTR6, CACNG7, MRPL49, TMEM256,
PEX5L, CXXC5, C1orf216, IRAK1BP1, RPAIN, CUEDC1, UBE3C, FSAF1, SYCE3, KDM3B, PSMD6, TMC5, HPS3, C18orf32, PPM1J, FAM124B, PPIG, SPSB3, AHCYL1, TPPP2, LOC390937, ZNF397, NDUFB6, PPM1E, PPP2R3C,
BORCS8, KRT12, KCNQ2, PDE12, ADAM23, TKTL2, CUL3, SCFD1, PIP4K2C, MPLKIP, PARD6A, COQ9, TTLL4, PSMC1, YBX2, RAD23A, FBRSL1, HEPACAM2, NUDT16L1, KIAA1217, FNDC5, EHD3, C8orf34, PURG, PSMC3,
SLC75A1, RYR1, ACBD5, PDZD7, STMN2, MECOM, NEK1, CHRNA5, ZAR1, EPHA10, SEMA3E, DRD3, RP2, POLRMT, LDAF1, ASPRV1, GSDME, MAP1LC3B, MARCHF3, CPLX1, ADAMTS4, TCEANC2, CNOT11, SFMBT2, CBL,
CEP76, CNTNAP1, PDE4A, DCBLD2, PYROXD1, NECAB3, MRPL58, MRPL17, NAA50, TTC21A, FAR2, PSPC1, SLC17A7, TRNAU1AP, TALDO1, LGI2, ANXA6, GLS2, TFAM, SEC14L1, TAFA2, RAB11FIP5, MPHOSPH8, CHRNG, IFI16,
SRM, IPO7, NDUFA3, C11orf87, FLT3, PC, TAF1C, HNRNPH2, ADSS2, CCNT2, HIGD2A, NDUFA9, TNFRSF13B, MGAT5B, TMEM41A, TSSK1B, MEGF9, DESI1, NUP188, CDCP1, PPP1R14A, TMEM81, TMC2, SDR9C7, ACTG2,
RIMS1, TXNDC8, VTI1A, TSKS, PPP1R16B, GPD1, UBE4B, RECQL, TMEM52B, PAK1, JSRP1, ATP5MG, PPP2R2A, ZNF710, KLHL6, SYNDIG1L, DPY19L1, HSPBAP1, ASAP1
